# decreased myoblast proliferation

Organism: Mus musculus
Source: Mouse Genome Informatics, Mammalian Phenotype annotations of single-gene genotypes

reduction in the expansion rate of myoblasts by cell division; a myoblast is a mononucleate cell type that, by fusion with other myoblasts, gives rise to the myotubes that eventually develop into striated muscle fibers

Genes whose perturbation gives this phenotype (2):
- Syisl (Synpo2 intron sense-overlapping lncRNA): Syisl<em1Bzuo>/Syisl<em1Bzuo> PMID:30279181
- Dusp1 (dual specificity phosphatase 1): Dusp1<tm1Brv>/Dusp1<tm1Brv> PMID:20371627

Identifier: MP:0030948
Synonyms: decreased myoblast cell proliferation; reduced myoblast cell proliferation; reduced myoblast proliferation
Parent terms: is a decreased cell proliferation; is a abnormal myoblast proliferation
